hsa00100 Steroid biosynthesis
Homo sapiens, miEAA, miRWalk Pathways mature

microRNAs (36):
hsa-let-7b-5p, hsa-let-7e-5p, hsa-miR-10a-5p, hsa-miR-10b-5p, hsa-miR-124-3p, hsa-miR-125b-5p, hsa-miR-1260b, hsa-miR-1303, hsa-miR-149-5p, hsa-miR-155-5p, hsa-miR-15b-5p, hsa-miR-16-5p, hsa-miR-186-5p, hsa-miR-18a-3p, hsa-miR-192-5p, hsa-miR-193b-3p, hsa-miR-19a-3p, hsa-miR-215-5p, hsa-miR-218-5p, hsa-miR-24-3p, hsa-miR-26b-5p, hsa-miR-30a-5p, hsa-miR-31-5p, hsa-miR-324-3p, hsa-miR-335-5p,
hsa-miR-34a-5p, hsa-miR-425-5p, hsa-miR-484, hsa-miR-500a-3p, hsa-miR-615-3p, hsa-miR-744-5p, hsa-miR-760, hsa-miR-92a-3p, hsa-miR-93-3p, hsa-miR-98-5p, hsa-miR-99a-5p
